Organism: Homo sapiens
Source: ChEA3 tissue library, muscle
Content: genes co-expressed with the factor in samples of this tissue

Co-expressed genes (300):
ZNF44, CENPC, BAZ2B, ZNF808, ZNF264, KANSL1L, GPATCH2L, ZNF141, ZNF283, ZNF234, ZBTB37, LRIG2, AGO3, PIAS2, BRWD1, ATAD2B, SLC60A2, VPS13C, ZNF543, GAPVD1, BCLAF3, ZNF17, LONP2, ZNF674, SHPRH,
ZNF529, MDM4, WDR7, BIRC6, HOOK3, N4BP2L2, ZNF557, ZNF573, RALGAPA1, MYO9A, AFG2A, ZNF776, CCDC66, HYCC2, ZNF407, ZNF780B, RP11-9J18.1, PHC3, USP37, NOL9, PCDHGA8, ANKRD36, EPC1, ICE2, TCEANC,
PPP6R3, LNPEP, RP11-1023L17.1, NPAT, ZNF250, FBXL20, MBD5, VTI1A, USP34, ZNF844, CTD-2026D20.3, TYW5, ASH1L, BLTP1, ZNF549, ZNF440, AP3B2, ZNF546, CEP350, FLJ42102, DPH6, ZNF280D, ZNF644, AKAP9, UBR5,
NHLRC2, PHIP, MGA, CRYBG3, ZNF460, ERCC6L2, ZBTB35, BMPR1A, CDKAL1, MLH3, RP11-176H8.1, SCAI, FNIP1, ZBTB20, MTPAP, ARL17B, UBR1, MED13, RICTOR, SMG1P5, CHD9, INO80D, ZNF891, ZNF772, ZNF383,
VCPIP1, ZBTB25, ZNF483, SNX13, GTF2IP7, DMXL1, RAPGEF6, ARIH1, DMD, UBN2, ANKRD36C, TOGARAM1, SGK3, CFAP74, ZNF814, RSBN1L, ANKRD12, LCOR, SYNE1, SLC25A16, ELF2, ABCC9, ZC3H6, CEP192, ZNF782,
ZNF417, CPLANE1, PGGT1B, ZFX, MTR, ZNF791, CCDC62, MAPKAPK5, ANKAR, PEX13, ZNF594, MCPH1, VPS13D, VPS13A, GAN, GABPB2, ZNF790, NEK4, NBEAL1, APC, MKLN1, TTBK2, ZNF615, ZFP30, USP15,
ZNF568, ANKRD36B, THADA, GDAP2, ZNF430, TCP11L2, TNRC6B, TOR1AIP2, LRCH3, KIN, VPS13B, DOP1A, ZFP14, PZP, ZNF431, ZNF555, TRIP11, ICA1L, CARF, KMT2C, CROCCP3, BMS1P1, MAP3K2, SPG11, DENND4C,
GIGYF2, FADS6, ARFGEF1, SSBP2, ARHGEF12, ZNF620, ZRANB3, SANBR, SCAF8, TET2, PCM1, GUSBP2, ZNF426, TTC21B, PLEKHM3, C6orf163, AC000367.1, MRPL42, MPV17L, SMAD2, ZNF236, ESCO1, ZNF506, ZNF121, LINS1,
ZNF8, RC3H1, SPIB, TPRXL, KLHL24, SNX29P2, SUGT1, XRN1, FAM135A, HIPK3, RP11-124L9.1, CEP97, KIAA0825, ZNF451, TULP4, RRP8, NAA25, BRD10, POLK, TUT4, CEP85L, C2orf92, ZNF721, BRAF, MLANA,
ELK4, DDX6, RP11-454F8.2, ANGEL2, INPP5B, HERC1, HMBOX1, ZNF70, SMG1P1, ZNF527, ZNF169, SMAD4, ZNF208, CATSPER2, CRLF3, ALMS1, CACUL1, ZNF774, ROCK2, HECTD1, SMG1P4, ATG2B, DUOX1, GPR155, RP11-58E21.1,
ZNF510, ZNF626, NRDE2, RP11-484L7.2, ZNF595, ZNF587, GPALPP1, TSEN2, HYKK, ZBED6, PIK3C3, LTN1, SMIM8, ATF7IP, RP11-33B1.1, ANGPT2, EXOSC6, ZNF292, TRAPPC2, KIF27, CATSPERB, ZNF91, SMG1P7, MDN1, TAF8,
XIAP, MIGA1, UBR2, ZNF148, ZNF624, RBM15, UBE3A, GTPBP10, RP11-15J10.8, PCF11, ZNF441, TAF1, ARL11, BDP1, ATRX, HELZ, HYPK, RIF1, TAS2R30, ZNF347, SENP6, DLEU1, ZNF805, DYRK1A, NCOR1

Transcription factor: ZNF548 (zinc finger protein 548)
